Regulator: WT1 (WT1 transcription factor)
Organism: Homo sapiens
Source: RegNetwork

Targets (77):
- CAT (catalase)
- SNAI2 (snail family transcriptional repressor 2)
- CCNE1 (cyclin E1)
- NUP210 (nucleoporin 210)
- STIM1 (stromal interaction molecule 1)
- CDKN1A (cyclin dependent kinase inhibitor 1A)
- SOD1 (superoxide dismutase 1)
- DNMT3A (DNA methyltransferase 3 alpha)
- NOL3 (nucleolar protein 3)
- SLC22A8 (solute carrier family 22 member 8)
- TBXA2R (thromboxane A2 receptor)
- MYCN (MYCN proto-oncogene, bHLH transcription factor)
- AR (androgen receptor)
- CX3CL1 (C-X3-C motif chemokine ligand 1)
- IGF2 (insulin like growth factor 2)
- RPL10 (ribosomal protein L10)
- VDR (vitamin D receptor)
- CYP27B1 (cytochrome P450 family 27 subfamily B member 1)
- AMH (anti-Mullerian hormone)
- JUNB (JunB proto-oncogene, AP-1 transcription factor subunit)
- EREG (epiregulin)
- ITGAX (integrin subunit alpha X)
- SOX11 (SRY-box transcription factor 11)
- FOXD1 (forkhead box D1)
- IL2RB (interleukin 2 receptor subunit beta)
- TP53 (tumor protein p53)
- VEGFB (vascular endothelial growth factor B)
- CD14 (CD14 molecule)
- NR5A1 (nuclear receptor subfamily 5 group A member 1)
- CAMP (cathelicidin antimicrobial peptide)
- SMAD3 (SMAD family member 3)
- CKM (creatine kinase, M-type)
- PODXL (podocalyxin like)
- MDK (midkine)
- JUN (Jun proto-oncogene, AP-1 transcription factor subunit)
- IRF8 (interferon regulatory factor 8)
- SLC22A6 (solute carrier family 22 member 6)
- CXXC5 (CXXC finger protein 5)
- ABCB1 (ATP binding cassette subfamily B member 1)
- IGF1R (insulin like growth factor 1 receptor)
- CYP19A1 (cytochrome P450 family 19 subfamily A member 1)
- EGFR (epidermal growth factor receptor)
- ETS1 (ETS proto-oncogene 1, transcription factor)
- GLYAT (glycine-N-acyltransferase)
- VEGFA (vascular endothelial growth factor A)
- PAX2 (paired box 2)
- ODC1 (ornithine decarboxylase 1)
- MYB (MYB proto-oncogene, transcription factor)
- HOXA10 (homeobox A10)
- ADGRE5 (adhesion G protein-coupled receptor E5)
- IGF1 (insulin like growth factor 1)
- CCN2 (cellular communication network factor 2)
- CDC73 (cell division cycle 73)
- RARA (retinoic acid receptor alpha)
- WTAP (WT1 associated protein)
- EGR1 (early growth response 1)
- CDH1 (cadherin 1)
- SLC6A6 (solute carrier family 6 member 6)
- THBS1 (thrombospondin 1)
- U2AF2 (U2 small nuclear RNA auxiliary factor 2)
- CCN3 (cellular communication network factor 3)
- PDGFA (platelet derived growth factor subunit A)
- MYC (MYC proto-oncogene, bHLH transcription factor)
- TERT (telomerase reverse transcriptase)
- CTCF (CCCTC-binding factor)
- TGFB1 (transforming growth factor beta 1)
- KLK3 (kallikrein related peptidase 3)
- SLC25A21 (solute carrier family 25 member 21)
- HBEGF (heparin binding EGF like growth factor)
- WT1 (WT1 transcription factor)
- NDRG2 (NDRG family member 2)
- CIAO1 (cytosolic iron-sulfur assembly component 1)
- BCL2 (BCL2 apoptosis regulator)
- UBE2I (ubiquitin conjugating enzyme E2 I)
- SRY (sex determining region Y)
- NPHS1 (NPHS1 adhesion molecule, nephrin)
- HSPA1A (heat shock protein family A (Hsp70) member 1A)
